# Colon - Sigmoid Male 60-69

Organism: Homo sapiens
Source: Enrichr library GTEx Tissues V8 2023
Set type: genes expressed above or below average in a tissue or tissue sample
Resource: https://gtexportal.org/home/

Up-regulated or higher (100):
KCNQ4, BTC, NPY4R, FBXL22, SMTN, PTGS1, GDNF, NT5DC3, TSPAN2, PLA2G2C, PNCK, PTGFRN, ADAM33, EML1, HOXB4, SUPT20HL1, SYNM, NXN, HOXD13, HAND1, SEMA3A, MID1, PLXNB3, SAXO6, KIZ,
SPOP, MRGPRF, OLFML2A, TIPE1, KLHL23, CHRM2, MEIS1, COL6A1, BAG2, FOXF1, MYL9, TEAD3, DCP1B, CACNA1C, HOXD12, CCDC69, MYL6, RGS10, NKX2-3, CNGA3, NTSR1, LRRC3, PDE9A, HOXB3, TES,
TGFB1I1, NRP2, FNDC1, GALR2, PHOX2B, CNN1, CACNA1H, MASP1, TBC1D1, CCL11, TSPAN11, MYH11, STON1-GTF2A1L, HOXB2, FOXP2, PDLIM7, HOXD9, ZNF219, CSRP1, KCNH2, NME4, ACTG2, ATF4, MYLK, PDLIM4,
GLP2R, ROR2, PBX3, HOXD11, SSC5D, DES, MAB21L2, PLEKHO1, WFDC1, HOXD10, DPT, GJC1, LIMS2, ARHGEF25, ZACN, HAND2, ATP2B4, ILK, NKX3-2, TACR2, HMCN2, PPP1R12C, SLC5A7, RNF150, CDK8
